PMC9327205-11658 2022 358 MOESM7 ESM.xlsx-K562-BP1-Symbol 1 DLX4
Homo sapiens, Enrichr library Rummagene transcription factors

Study: PMC9327205
Set type: gene sets mined from supplementary tables of open-access papers
Resource: https://rummagene.com/

Genes (1632):
AADAT, AAK1, AARS2, ABCA1, ABCA12, ABCA2, ABCA8, ABCB11, ABCB4, ABCB9, ABCC4, ABHD3, ABL2, ABLIM2, ABO, ABR, ABRA, ABTB2, ACBD6, ACER1, ACIN1, ACP5, ACSL6, ACTB, ACTL9,
ACTN1, ACVR1, ACVR1C, ACY3, ADAM30, ADAMTS10, ADAMTS9, ADCY8, ADGRE2, ADGRE5, ADGRF1, ADGRF3, ADGRL1, ADRB3, ADSS2, AFG3L2, AGMAT, AGO2, AGPAT4, AGR3, AGRP, AGTPBP1, AHCTF1, AHCY, AHDC1,
AHI1, AK3, AKIRIN2, AKR7A2, AKR7A3, AKR7L, AKT3, AKTIP, ALDH1A2, ALDH1L1, ALG8, ALK, ALS2, ALX4, AMIGO2, AMMECR1L, AMN1, ANAPC7, ANGEL1, ANGEL2, ANGPT1, ANGPTL1, ANGPTL2, ANK1, ANKRA2,
ANKRD11, ANKRD27, ANKRD28, ANKRD45, ANKRD46, ANKRD55, ANKRD9, ANKS6, ANO8, ANTXR2, ANXA13, AP1M2, AP2S1, APBB3, APOD, ARB2A, ARF4, ARFIP2, ARHGAP12, ARHGAP18, ARHGAP39, ARHGEF3, ARRB1, ARRDC5, ARVCF,
ASAH1, ASAH2, ASAP1, ASCC1, ASCC3, ASF1B, ASIC2, ASPH, ASPN, ATAD2, ATG5, ATL3, ATP13A3, ATP13A5, ATP2B1, ATP4B, ATP5F1A, ATP5F1E, ATP5F1EP2, ATP5MC3, ATP6V1H, ATP8B4, ATPSCKMT, ATXN7L1, AURKA,
AVEN, AZIN1, B3GALNT1, B3GALT2, B4GALT1, B4GALT6, BAG1, BAIAP2L2, BARX1, BATF2, BATF3, BAZ2B, BBC3, BCAP31, BCHE, BCL2A1, BCL7B, BCOR, BDH1, BEGAIN, BEND2, BHLHE41, BID, BLVRB, BMF,
BMP5, BNIP5, BOD1, BOD1L2, BPNT1, BPNT2, BRAP, BRWD1, BSX, BTG1, C1D, CA10, CA8, CACNA1A, CACNA2D2, CACNB4, CACTIN, CAGE1, CALB1, CALHM1, CALHM3, CALM2, CALY, CAMKK2, CAPN8,
CAPS2, CAPSL, CARD10, CASP3, CATSPERT, CAVIN1, CAVIN2, CBARP, CBFA2T3, CBLN1, CBLN4, CBX8, CCDC102A, CCDC200, CCDC34, CCDC68, CCDC71L, CCDC73, CCDC85C, CCDC88A, CCL19, CCL24, CCND3, CCNH, CCR10,
CCT4, CCT8, CCT8L1P, CCT8L2, CD180, CD300LF, CD34, CD70, CDC27, CDC37, CDC42BPA, CDH18, CDH2, CDH9, CDK5RAP1, CDKN1C, CDKN2D, CDO1, CEBPA, CEBPE, CEBPZ, CELA1, CEP120, CEP131, CEP162,
CEP170, CEP19, CEP295NL, CFAP276, CFAP410, CFAP418, CFAP70, CFAP92, CHIC2, CHM, CHMP1A, CHRNA4, CHST5, CHST6, CHST9, CIB2, CIB3, CIB4, CIBAR2, CILP, CITED2, CITED4, CIZ1, CKAP4, CKM,
CLASP2, CLDN6, CLDND1, CLIC5, CLK4, CLNS1A, CLOCK, CLPB, CLTB, CLU, CLUH, CMBL, CMPK2, CNGB3, CNKSR3, CNOT6L, CNRIP1, COBL, COIL, COL22A1, COL4A4, COL5A3, COL9A1, COMP, COPA,
COPS5, COQ5, CORO1C, CORO2A, COTL1, COX5A, CPA6, CPLANE2, CPPED1, CPSF4L, CRBN, CREB3L2, CREG1, CRHR2, CRISP1, CRK, CRLF1, CRNKL1, CSMD3, CSNK1A1, CSNK2A2, CSRP1, CSTF3, CT45A1, CT45A10,
CT45A2, CT45A3, CT45A5, CT45A6, CT45A7, CT45A8, CT45A9, CTAGE1, CTAGE15, CTAGE4, CTAGE6, CTAGE8, CTAGE9, CTCFL, CTNND2, CTSB, CTSD, CTSL, CTSV, CTTNBP2, CUBN, CWC22, CXCL1, CXCL12, CXCL2,
CXCL3, CXXC1, CYBC1, CYP11B1, CYP11B2, CYP1B1, CYP4F11, CYP4F12, CYP4F2, CYREN, CYS1, DAB2, DACT2, DAP, DBP, DBR1, DCHS2, DCLK3, DCP1A, DCUN1D3, DCUN1D5, DDAH1, DDB1, DDX28, DDX31,
DDX59, DEDD, DEFA5, DEK, DERL1, DEXI, DHRS13, DIDO1, DIMT1, DKK3, DLC1, DLG1, DLG2, DLGAP1, DLX2, DMC1, DMD, DMRTA2, DMXL2, DNAAF11, DNAAF3, DNAAF9, DNAH5, DNAH7, DNAJA2,
DNAJB8, DNAJC30, DNAJC8, DNTTIP2, DOCK10, DOCK4, DOCK6, DPEP3, DPH5, DPH6, DPP9, DPYS, DRAM2, DSTYK, DTNBP1, DUS3L, DUSP15, DUSP26, DYNC1LI1, DYNLT4, E2F1, EBF2, ECE1, ECI2, EDEM2,
EDIL3, EEA1, EEF1A1, EEF1A1P5, EEF2KMT, EFCAB10, EFHC2, EGR3, EIF2AK1, EIF2AK3, EIF2D, EIF3D, EIF3E, EIF4A3, EIF4E3, ELAPOR2, ELF2, ELF5, ELK4, ELOVL7, EMP2, EN1, ENO1, ENTHD1, ENTPD4,
EPB41L3, EPB42, EPG5, EPHA5, EPPK1, EPS15, ERAP1, ERCC1, ERI2, ERI3, ERN2, ERO1A, ERO1B, ERP44, ERRFI1, ESX1, ESYT2, ETV3, EVI2A, EVI5, EXT1, EZH1, EZH2, EZR, F2RL2,
FAF1, FAM114A2, FAM131B, FAM131C, FAM151A, FAM167A, FAM178B, FAM180A, FAM181B, FAM186A, FAM187B, FAM3C, FAM3D, FAM78A, FAM78B, FAM86B1, FAM86B2, FAM89A, FANCC, FANCL, FASTKD1, FASTKD3, FBF1, FBP1, FBXL16,
FBXO11, FBXO32, FCAMR, FCGR3A, FCGR3B, FEZ1, FGF12, FGF23, FGFR2, FIGNL1, FIGNL2, FILIP1, FIS1, FIZ1, FKBP14, FKBP1A, FKBP1C, FKBP8, FLACC1, FLT4, FMN1, FNBP1, FNDC9, FOXO1, FOXP1,
FRG2, FRG2B, FRG2C, FRMD4B, FRRS1, FRZB, FSHR, FSTL4, FTH1, FUOM, FXR2, FXYD2, FYN, FZD4, FZD5, GAB2, GAB4, GABRR1, GADD45GIP1, GADL1, GAL3ST3, GALNT6, GALNT9, GAMT, GATM,
GCC1, GCFC2, GCLC, GDF6, GFI1, GFOD1, GFUS, GGA2, GGCX, GHRH, GIGYF1, GIT2, GLO1, GLRX2, GLUL, GLYAT, GMDS, GMFG, GMNC, GNB1L, GNS, GOLGA2, GOLIM4, GOLM1, GOLPH3,
GON4L, GPCPD1, GPN3, GPR119, GPR149, GPR179, GPR68, GPR83, GRAMD2A, GRAP, GRAPL, GRB2, GRIN2A, GRIN3A, GRIP2, GRM8, GRTP1, GSDME, GSG1L, GSPT1, GTF3C1, GTPBP2, GTSF1, GUCA1B, GYPA,
GYPB, GYPE, H4C1, H4C11, H4C12, H4C13, H4C14, H4C15, H4C16, H4C2, H4C3, H4C4, H4C5, H4C6, H4C8, H4C9, HAGH, HAND2, HARS1, HAS2, HBE1, HBS1L, HCAR1, HCN1, HDAC5,
HDAC7, HDDC2, HDHD3, HEATR1, HECTD3, HECW2, HEMGN, HES2, HES5, HESX1, HEY1, HFM1, HIBCH, HIGD1A, HMGB1, HNRNPF, HPD, HPGD, HPS4, HPS5, HSPA5, HSPA8, HSPB6, HYI, HYOU1,
ICMT, ID3, IDE, IDH2, IER5L, IFITM2, IFITM3, IFNLR1, IFT46, IGF2BP3, IGSF3, IGSF8, IKZF5, IL12RB1, IL18, IL1B, IL6ST, IL7, IMMP2L, IMMT, IMP3, IMPDH1, INIP, INSL5, INSYN2B,
INTS7, INTS9, IPCEF1, IQGAP3, IQSEC1, IRF2BP2, ITLN1, ITLN2, ITPKB, ITPR2, JAK3, JAKMIP1, JAML, JRK, JUN, KANK2, KARS1, KATNAL1, KCNG3, KCNH1, KCNH2, KCNK12, KCNK5, KCNK9, KCNMB3,
KCNV1, KCP, KCTD13, KCTD14, KCTD9, KDELR2, KDM2B, KDM5A, KDM7A, KHDC1, KHDC1L, KIAA0930, KIAA2013, KIF3C, KIF6, KIRREL3, KLF10, KLF12, KLF14, KLHDC4, KLRG2, KMT2C, KMT5B, KNOP1, KPNA3,
KRR1, KRT10, KRT2, KRT77, KRTAP5-10, KRTAP5-2, KRTAP5-7, L1CAM, L3MBTL4, LACTBL1, LAMA1, LAMA4, LAMP3, LAMTOR3, LAPTM5, LATS1, LCTL, LGALS4, LGI4, LHX5, LHX6, LIFR, LIG4, LIMD2, LIN9,
LIPT2, LITAF, LIX1, LMAN2L, LMBR1L, LMO2, LMOD1, LMTK3, LOX, LOXHD1, LRATD2, LRFN2, LRG1, LRIG3, LRIT1, LRP12, LRP2, LRP2BP, LRP8, LRRC10, LRRC32, LRRC37A, LRRC37A2, LRRC37A3, LRRC37B,
LRRC38, LRRC4, LRRFIP2, LSM4, LSM7, LY6H, LYPLA1, LYRM9, LYSMD3, LYST, LZTS1, M1AP, MAB21L1, MAFA, MAGEA10, MAGEA11, MAGEA3, MAGEA4, MAGEA6, MAGEA8, MAGEA9, MAGEA9B, MAN1A1, MANSC4, MAP3K7,
MAP4K1, MAP4K3, MAP6, MAP7, MARCHF10, MARCHF11, MATK, MB21D2, MBOAT1, MBOAT4, MBOAT7, MBTD1, MBTPS1, MCAM, MCC, MCM3, MCM9, MCMBP, MCUR1, MDGA1, MDN1, ME1, MED13, MED13L, MED16,
MED20, MED8, MEF2C, MEIKIN, MEOX2, METTL16, METTL21A, METTL27, METTL5, METTL8, MEX3C, MFAP3L, MFHAS1, MGAT4A, MIA2, MICAL3, MICALL2, MICU2, MIER3, MKNK2, MMEL1, MMP16, MMP21, MMP7, MMUT,
MNX1, MOAP1, MOCS2, MON1A, MORN3, MPLKIP, MPPE1, MRE11, MRFAP1, MRFAP1L1, MRGPRE, MRGPRG, MROH2B, MROH5, MRPL14, MRPL2, MRPL55, MRPS10, MRPS18A, MRTFA, MS4A6A, MS4A6E, MSRB1, MSS51, MSTN,
MTCH1, MTCL2, MTERF1, MTFR2, MTHFS, MTMR12, MTMR2, MTMR6, MTOR, MTPN, MTRF1, MTSS1, MUC4, MYH2, MYH9, MYL10, MYLK3, MYO18A, MYO19, MYO1C, MYO1D, MZF1, MZT2A, MZT2B, NAE1,
NAF1, NAIF1, NALF1, NAMPT, NAP1L1, NAPSA, NARS1, NATD1, NCKAP1, NCKAP5, NCOR1, NDC1, NDRG1, NEB, NEK1, NEK2, NEK3, NEMF, NEMP2, NEUROD1, NFAM1, NFE2, NFYB, NHLRC1, NHP2,
NIFK, NINJ1, NINJ2, NIPAL2, NKX1-2, NLRC4, NLRP12, NMBR, NMUR1, NOB1, NOC3L, NOL4L, NOTCH2, NOTUM, NOX3, NPHP4, NPPC, NPTX1, NR1D1, NR2C1, NR4A2, NR6A1, NRAS, NRCAM, NRDC,
NSMAF, NUCKS1, NUDT12, NUP133, NUP153, NUP155, NUP43, NUTM2A, NUTM2B, NUTM2D, NUTM2E, NUTM2F, NUTM2G, NXF3, NXNL1, NXPE4, NXPH2, OBP2A, OBP2B, OCIAD2, OCM, OCM2, ODAD1, OLA1, OLFML2B,
OPN3, OR10W1, OR11L1, OR2AT4, OR2B2, OR2M2, OR2M3, OR2M5, OR2M7, OR2Y1, OR4A5, OR4A8, OR5AP2, OR6C6, OR7A10, OR7A17, OR8B12, OR9G4, ORC4, OSBPL10, OSBPL1A, OSBPL5, OSBPL8, OTOF, OTUD7B,
OTX2, P2RY14, P4HA2, PABPC1, PABPC3, PACC1, PADI2, PAG1, PAIP2B, PAK1, PAQR3, PARP12, PARP16, PATL1, PAX4, PAX5, PAX8, PC, PCLAF, PCLO, PCNX2, PCSK1, PCSK4, PDCD1, PDCD10,
PDE10A, PDE11A, PDE4DIP, PDRG1, PDS5A, PDZD7, PDZD9, PEBP4, PER2, PERP, PGAP6, PGBD5, PGLYRP3, PGRMC2, PHETA1, PHF19, PHF21A, PHF5A, PHYKPL, PICALM, PIEZO1, PIGBOS1, PIGF, PIGH, PIGM,
PIGN, PIGZ, PIH1D1, PIK3C2A, PIM2, PIP4P2, PIP5K1C, PIP5KL1, PIRT, PJA2, PKD1L2, PKD2L1, PKM, PLA2G2C, PLAAT5, PLAGL2, PLAT, PLD1, PLEKHA4, PLEKHH3, PLIN3, PLPPR3, PLTP, PLVAP, PLXNA2,
PLXNA4, PMM1, PNMA8B, PNPLA8, POC5, PODNL1, POLR1A, POLR2E, POLR2J, POLR2J2, POLR2J3, POLR2L, POLR3A, POLR3GL, PPIC, PPIL1, PPL, PPP1R15B, PPP1R35, PPP3R1, PPP4R1, PPP4R3C, PRAG1, PRAM1, PRDX3,
PRELID2, PREP, PREX1, PRF1, PRKACA, PRKAG2, PRKD1, PRODH, PROK2, PROX2, PRPSAP1, PRR14L, PRSS12, PRSS33, PRSS57, PRX, PRXL2C, PSAP, PSMB1, PSMD12, PTCHD4, PTGES3L, PTHLH, PTK2, PTN,
PTP4A2, PTPN14, PTPN7, PTPRH, PTPRN2, PTPRS, PTPRT, PTRH2, PWWP2A, PXN, PXT1, PYGM, PYY, PYY3, QTMAN, R3HDM2, R3HDM4, RAB13, RAB27A, RAB34, RAB3GAP2, RAB3IL1, RABEP2, RAC2, RACGAP1,
RAD21, RAD52, RAD54B, RAG2, RANBP10, RANBP3L, RAP1GAP, RAPGEF3, RASA3, RASGRP4, RBIS, RBL1, RBM18, RBM34, RBM4B, RBMX, RCOR2, RDH16, RDM1, RDX, RELL1, RELN, REPS1, REV1, RFC2,
RFX1, RFX8, RGS17, RHAG, RHBDD3, RHBDF1, RHBDL2, RHCE, RHD, RHEBL1, RIC3, RICTOR, RIMBP3, RIMBP3B, RIMBP3C, RINL, RIPOR3, RNASEH2C, RNF130, RNF157, RNF168, RNF170, RNF186, RNF19A, RPAP1,
RPGR, RPL18, RPL3, RPL39, RPLP0, RPLP0P6, RPP25, RPRM, RPRML, RPS14, RPS15A, RPS16, RPS19BP1, RPS6KA2, RPTN, RRM2B, RSBN1, RSL1D1, RSPH14, RSU1, RTN4, RTTN, RUBCN, RUNX1, RYBP,
S1PR2, SACK1C, SAMD1, SAMD10, SAP130, SAT2, SBNO2, SCARB1, SCML4, SCN5A, SCN7A, SCT, SCTR, SDE2, SELPLG, SEMA3C, SEMA3E, SEMA6B, SEPTIN14, SEPTIN4, SERAC1, SERPINB6, SERTAD3, SESN1, SESN3,
SF3B5, SFPQ, SFTPB, SGCZ, SGK1, SGMS1, SGSH, SH3GLB2, SH3PXD2B, SHARPIN, SHOC1, SHPRH, SIAH2, SIGLEC10, SIGLEC11, SIGLEC16, SIGMAR1, SIRT6, SKA2, SKAP1, SKAP2, SKOR2, SLAMF1, SLAMF6, SLC15A1,
SLC15A3, SLC17A2, SLC17A3, SLC18B1, SLC19A1, SLC25A32, SLC25A51, SLC25A52, SLC26A3, SLC26A5, SLC26A8, SLC26A9, SLC29A2, SLC2A1, SLC2A13, SLC2A5, SLC30A1, SLC33A1, SLC35B1, SLC36A2, SLC36A4, SLC37A3, SLC38A5, SLC38A8, SLC38A9,
SLC43A1, SLC45A3, SLC4A1, SLC6A9, SLC7A11, SLC7A13, SLC7A14, SLC7A5, SLC7A8, SLC8A1, SLC8A2, SLFNL1, SMARCD3, SMG9, SMIM30, SMIM7, SMPD3, SMUG1, SMYD3, SNAI2, SNAI3, SNAP91, SNTA1, SNTB1, SNU13,
SNW1, SNX16, SNX20, SORBS1, SOX5, SOX6, SOX7, SP3, SP7, SPATA2L, SPATA31A1, SPATA31A3, SPATA31A5, SPATA31A6, SPATA31A7, SPATA31C1, SPATA31C2, SPATA31E1, SPATA46, SPC25, SPDEF, SPI1, SPOCD1, SPRED2, SPRY2,
SPRY4, SPTB, SRBD1, SRPK2, SRSF2, SRSF4, SSBP3, SSH2, SSRP1, ST3GAL5, ST6GALNAC6, ST7L, ST8SIA1, ST8SIA6, STAG1, STAM2, STARD10, STAT5B, STAT6, STC1, STC2, STEEP1, STING1, STK17B, STK3,
STK39, STRBP, STRN3, STX2, STX6, SUGP1, SULT2A1, SUMF1, SUPT3H, SUPT4H1, SVBP, SYNC, SYNE1, SYPL1, SYT15, SYT15B, SYT6, SYT7, SYTL2, TAF12, TAF1D, TAF5L, TAF6, TAF7, TAFA2,
TAL1, TARM1, TBC1D2, TBC1D5, TBCCD1, TBL1XR1, TBL2, TBX3, TBXT, TCAF1, TCEA1, TCF3, TCF4, TCP1, TCP11, TDRKH, TEC, TEFM, TEKT5, TENM1, TERF2, TESC, TEX14, TEX261, TFB2M,
TFDP2, TGFB3, THEM4, TIFAB, TIMM10, TIMM44, TIMM9, TIMP4, TINF2, TK1, TLCD3B, TLE2, TLE5, TM4SF20, TM7SF3, TM9SF3, TMC6, TMCO1, TMED10, TMED4, TMEM131, TMEM17, TMEM176B, TMEM185B, TMEM200B,
TMEM209, TMEM217, TMEM217B, TMEM231, TMEM242, TMEM259, TMEM41B, TMEM44, TMEM60, TMEM64, TMEM68, TMEM71, TMEM74, TMIGD1, TMPRSS13, TMPRSS3, TMPRSS5, TNFRSF10A, TNFRSF10B, TNFRSF10C, TNFRSF10D, TNFRSF18, TNFRSF1A, TNFRSF21, TNFRSF9,
TNFSF14, TNFSF4, TNIP1, TNIP2, TNK2, TNPO3, TNRC18, TNS4, TOB1, TOMM5, TOP3B, TOPBP1, TOR1AIP2, TOX, TP53BP2, TPD52, TPK1, TRA2B, TRABD2B, TRADD, TRAP1, TRAPPC9, TRERF1, TRIM14, TRIM35,
TRIM7, TRMO, TRMT112, TRPA1, TRPC4, TRPM5, TRPS1, TRPV4, TSC1, TSPAN5, TSPYL1, TSPYL6, TTC33, TTI1, TTLL12, TUBA4A, TUBB2B, TUBB4A, TUBGCP3, TULP1, TXNDC12, TXNDC5, TXNL1, TXNRD3, UBAC1,
UBE2H, UBE2L6, UBE2W, UBL7, UBQLN4, UBR5, UBTD2, UBTF, UBXN7, UCP3, ULBP1, ULBP2, ULBP3, UNC13A, UPF2, UQCRFS1, UQCRFS1P1, USP28, USP32, USP36, USP48, USP6, USP6NL, USP7, UTP6,
UTS2B, UXT, VAMP2, VAV3, VCPIP1, VDAC1, VIRMA, VPS13C, VPS37B, VSTM5, WASF1, WASF2, WASHC5, WDR26, WDR53, WDR59, WDR73, WDR74, WDR87, WDR91, WNT11, WNT3, WNT4, XKR6, XPO5,
XRCC3, XRRA1, XXYLT1, YBX3, YES1, YIPF2, YIPF5, YOD1, YPEL1, YWHAZ, YY1AP1, ZBTB17, ZBTB26, ZBTB41, ZBTB46, ZC3H3, ZC3HAV1, ZC3HAV1L, ZC3HC1, ZCCHC14, ZCCHC8, ZCRB1, ZDHHC12, ZDHHC24, ZDHHC3,
ZDHHC7, ZEB2, ZFAND1, ZFAND5, ZFAT, ZFP36L2, ZFP64, ZFR2, ZFTRAF1, ZFYVE26, ZHX1, ZKSCAN3, ZKSCAN4, ZKSCAN7, ZMYND8, ZNF117, ZNF148, ZNF184, ZNF251, ZNF280D, ZNF318, ZNF319, ZNF366, ZNF385A, ZNF423,
ZNF490, ZNF521, ZNF541, ZNF595, ZNF648, ZNF683, ZNF688, ZNF692, ZNF697, ZNF706, ZNF708, ZNF716, ZNF718, ZNF726, ZNF728, ZNF732, ZNF784, ZNF787, ZNF852, ZNF880, ZNF90, ZNFX1, ZNG1A, ZNG1B, ZNG1C,
ZNG1E, ZNG1F, ZP2, ZSWIM2, ZXDA, ZXDB, ZZEF1
